Transcription factor: KBTBD3 (kelch repeat and BTB domain containing 3)
Species: Homo sapiens
Database: TransmiR v3, literature

Regulated microRNAs, direction not stated (1):
- hsa-mir-32: HCT-116, DNA pull-down assay and mass spectrometry (MS); PMID 30881496
